# GW693881A

Organism: Homo sapiens
Source: Probes & Drugs

Targets (6):
- ACOX1 (acyl-CoA oxidase 1): inhibitor; biochemical pActivity 5.93
- AIFM1 (apoptosis inducing factor mitochondria associated 1): inhibitor; biochemical pActivity 5.87
- EGFR (epidermal growth factor receptor): inhibitor; biochemical pActivity 6.31
- ERBB2 (erb-b2 receptor tyrosine kinase 2): biochemical pActivity 6.92; cellular pActivity 6.08
- FN3KRP (fructosamine 3 kinase related protein): inhibitor; biochemical pActivity 6.1
- NQO2 (N-ribosyldihydronicotinamide:quinone dehydrogenase 2): inhibitor; biochemical pActivity 6.25
